Organism: Homo sapiens
Source: miEAA, miRTarBase mature

microRNAs (1):
hsa-miR-148b-3p

microRNA set: TMEM266
